Organism: Mus musculus
Source: MSigDB 2026.2.Mm, Mammalian Phenotype Ontology

Members (20):
Hoxa2, Glg1, Celsr3, Npr2, Dsg3, Otx1, Zeb1, Cdkn1c, Foxf2, Dlg1, Gad1, Sim2, Foxd1, Hoxa5, Kit, Sox9, Bnc2, Dlx2, Lmna, Dlx5

Gene list: MP_METEORISM
condition in which excess gas accumulates in the gastrointestinal tract or peritoneal cavity, often resulting in abdominal distention, excess flatulence and/or belching
Exact source: MP:0009247
